# MONO-MAC-6

Organism: Homo sapiens
Source: Harmonizome dataset COSMIC Cell Line Gene Mutation Profiles
Set type: cell line
Association: gene-cell line associations by mutation of gene in cell line
Measurement: gene mutation by data aggregation

Human acute monocytic leukemia cell line; established from the peripheral blood of a 64-year-old man with relapsed acute monocytic leukemia (AML FAB M5) in 1985 following myeloid metaplasia. Sister cell line of MONO-MAC-1. (BRENDA Tissue and Enzyme Source Ontology, BTO_0002333)

Genes (267):
ABCA12 ACAT1 ACTG1 ACTR6 ADAM2 ADAMTS13 ADD2 ADGRF1 ADGRV1 AFTPH AK1 AKT1S1 ALLC ALPI AMZ1 ANKIB1 ANKRD28 ANKRD36 ANO7 ARAP1 ARAP2 ARHGAP23 ARHGAP29 ARID2 ASB4
ASB8 ASXL1 ATP1A2 ATP6V1D BAIAP2 BIRC6 BPI CABIN1 CD207 CDK14 CDK5RAP3 CEL CENPE CEP170B CER1 CFI CHST8 CLIC4 COL11A2 COL9A3 CRMP1 CTBS DCDC1 DCLRE1C DDB1
DDX5 DGKI DNAH5 DNAI3 DOCK5 DPP6 DSG1 DUOX1 EGFL8 ELN ENTPD5 EPG5 FAM184A FAM8A1 FAT2 FAT4 FBN2 FCRL2 FGF2 FLT3 FMN2 FOXK2 FPR3 GART GDAP1L1
GGT1 GGT7 GLYAT GNA13 GP2 GPD1L GPR155 GRK5 HERC2 HIVEP1 HMBS HNF4G HOGA1 HPX HRNR HTT IDH1 INTS1 ITIH2 JAKMIP3 JPH2 KANK1 KAT6B KCNK9 KCNQ3
KHDC4 KIAA1958 KIF1B KIF26B KRTAP10-9 KRTAP29-1 KRTAP5-10 L3MBTL1 LECT2 LGSN LILRA1 LILRB1 LIPJ LMO7 LOC390956 LRP1B LRRTM3 LSR MACF1 MAP1B MAP3K6 MARCHF8 MAST4 MBTPS1 MCM3AP
MCUB MDGA1 MED28 MROH2A MRPL40 MTHFR MUC4 MYBBP1A MYBL1 MYBL2 MYMK MYO7B NBAS NCKAP5 NDOR1 NDRG2 NFE2L3 NKX6-2 NLK NOTO NPC1L1 NPDC1 NRTN NUBPL OLFML2A
OR10G3 OR1C1 OR2A5 OR5D14 OR5T1 PAQR6 PASK PCLO PCSK5 PDCD11 PDE4DIP PDPN PIEZO1 PKD1L1 PLCB3 PLCH2 PLEKHG4 PNPLA5 POLR1A POLR3C PPP4R3B PPP4R4 PRAMEF14 PRKG1 PRPF40B
PRRC2A PSD3 PTPRG RALGAPB RARB RBCK1 RERG REV3L RNF14 RNF213 RNLS RPRD1B RTN2 RUNX1 SALL2 SAR1B SARS2 SBF1 SBNO2 SEC31A SEL1L SEL1L3 SEPTIN9 SEZ6L SGCD
SH3RF1 SHANK1 SHC3 SI SIGLEC12 SLC24A4 SLC25A44 SLC35B3 SNX5 SPI1 SPTBN2 SRCAP ST7 STAU1 STK31 STK32A SYNPO2 TBC1D3P2 TBC1D8 TCEA1 TCF21 TGM7 TGS1 THNSL2 TLR10
TM4SF1 TMCO4 TP53 TRIM16 TRMT61B TRPM8 TTC14 TTC16 TTLL9 TTN TUBGCP5 TUBGCP6 U2AF1 UAP1L1 UBE2C UFL1 UGT2B7 UMOD UROD USH2A USP36 USP40 VAV1 VPS16 WDFY2
WFIKKN2 XAB2 XYLT1 XYLT2 ZC3H7B ZFP64 ZNF212 ZNF445 ZNF558 ZNF646 ZNF675 ZNF695 ZNF714 ZNF747 ZNF749 ZSWIM6 ZW10
